# PMC7723972-Table 3.XLSX-Up In T Down In Md-Unnamed 0

Organism: Homo sapiens
Source: Enrichr library Rummagene signatures
Set type: gene sets mined from supplementary tables of open-access papers
Resource: https://rummagene.com/

Labelled up (327):
OPCML, CACNA1H, TSHZ2, CLCF1, TMEM59L, NR4A2, TNC, SNX25, PPP1R14C, HOXA9, FAM43A, GATA6, SYNPO2, TNNT3, RELT, MFAP3L, RIPK3, ZC3H12A, CFD, NLGN1, SYPL2, COL4A5, RASD1, MAP3K8, HEY1,
BDNF, FZD4, RIMS1, NMNAT2, CNKSR2, HOXA10, TSKS, NR4A3, GCH1, MIDN, SLC7A14, ADGRD1, BAMBI, COBLL1, DKK1, HOXC8, TNFRSF11B, FHDC1, AFF2, GALNT13, CCDC136, ITGA9, SCN9A, NREP, MAMDC2,
ABCA8, RIPK4, PSTPIP1, WNK4, LIPC, LAMA2, TNFAIP2, TNFAIP8, ITGA4, ULBP2, RIPOR2, DMD, SBSPON, CDC42EP2, GPAT3, PAPPA2, ULBP1, MEIS2, TBX18, AQP1, IL1B, RCAN1, SSTR1, BTG2, ANKRD37,
CHMP1B, MME, LPXN, FRY, KLHL29, ACAN, PTX3, PDE4D, FAM167A, MASP1, CXCL2, COL4A1, GEM, GATA2, TNFSF9, PADI2, SNCG, BST1, NEK7, CYGB, SNAI1, SEMA3D, CD36, COL3A1, SLC39A8,
HOXA11, FNIP2, DISP2, ULBP3, LBH, NRXN3, EMP1, TNXB, SLC16A9, FRMPD4, STC1, SGCA, RRAD, RGS16, KRT8, TINAGL1, TMTC2, CDH4, TRPC4, IFI27, DUSP2, HEYL, ADORA1, PCOLCE2, COL4A4,
SLITRK4, COL8A1, CD14, THBD, TEK, ANGPTL7, PKDCC, FGL2, EPHA3, VEPH1, NPR1, CEBPA, PROCR, HES5, SAMD12, ADM, RERG, ATF5, KCNH1, THAP2, CRLF1, EMILIN2, ABLIM3, KCNJ15, B3GALT2,
PER1, LRRC15, ELAPOR2, IGFBP3, LOXL2, NRN1, EPHA5, SPTBN5, KLF10, OLFM2, RBP4, HOXC9, EFNB2, SMAD7, PXDC1, FGF9, SYNDIG1, LMX1B, HOXD8, SPRY4, TIPE3, TGFBI, LHX9, SORBS2, AOX1,
CXCL3, BMP6, TWIST2, ABCA9, PDE4B, TYW1B, TYW1, PCSK9, SCN3A, THSD7B, EMX2, DMKN, ACSL5, POSTN, ARHGAP24, ADGRF5, PTGIR, COMP, FBN1, STK32B, EBF2, HOXA5, FAM131B, KCND2, ACKR3,
PDE1A, TMEM233, ID1, UNC13A, COL12A1, PDE10A, NR4A1, HOXC6, IL20RB, ANKRD1, IFI27L1, HYAL1, CYP19A1, HOXD9, PKP3, MYH2, TENM2, RAB3A, PLEKHA6, SHROOM3, NRK, STMN2, RABGAP1, DLX3, IL13RA2,
PLA2G4C, OAF, IL11, ARC, CCDC3, NUAK1, CRYAB, LOX, NCALD, ATP2A3, PAPSS2, ID3, HSPB6, NCKAP5, PFKFB3, ROBO2, GUCY1A2, IRF2BPL, TNFAIP6, COL5A3, JUNB, CSRNP1, CTSC, SGIP1, IFI27L2,
TNXA, NTN4, BHLHE40, LDLRAD4, PTPRH, MYOZ2, KCTD16, LIMCH1, ANGPTL4, SERPINB2, PODXL, CXCL1, HES1, HAS1, C5AR2, ANGPTL1, F3, IER3, PCSK1, CYP26B1, SKAP2, ADGRG6, INKA2, ITGA1, SERPINE1,
HOXA1, MALL, HSPB7, HOXC10, IGFBP7, CLEC3B, FZD8, IGF2BP1, TRH, MEDAG, PRR15, ERBB3, EGFLAM, ACKR4, ADGRL4, FBN2, HSPB8, ADAMTS4, KRT18, ADCY4, HOXC4, ELN, PTGS2, KRT14, USP2,
MYH1, PCDH9, CEND1, CAVIN2, HOXC11, EGR3, FMN2, FBLN2, LGR5, NAMPT, DEPTOR, HOXA7, COXFA4L2, SEMA3C, C3, RDH10, CDH10, GPRC5A, SORCS2, SERPINE2, PLA2G2A, IL6, ADRA2C, TIPARP, SCUBE3,
PCDH7, DAB1

Study: PMC7723972
